Disease: Familial clubfoot due to 5q31 microdeletion
Species: Homo sapiens
Database: Orphanet rare diseases and associated genes
Identifier: ORPHA:293144
Parent terms: is a Familial clubfoot with or without associated lower limb anomalies

Associated genes (1):
- PITX1 (paired like homeodomain 1): role in the phenotype, PMID:21775501
